Transcription factor: ZNF607 (zinc finger protein 607)
Species: Homo sapiens
Database: DoRothEA, low-confidence levels D and E
Confidence scale: A (highest, curated) to E (lowest, predicted from motifs or co-expression)

Confidence E, positive mode of regulation (169):
IGIP, ZNF91, TCEANC, SIRT5, ZFP90, ZNF425, ZNF420, ZNF775, WDR59, PYROXD2, ZNF391, TBC1D13, ZFYVE19, ARL10, OGG1, SEMA4G, RGL2, ZNF250, TMEM42, PPOX, MTRFR, TCEANC2, ANKRD23, TLR5, SLC46A1,
ZNF248, THAP2, ZNF547, ZNF540, PYGO2, KBTBD7, DFFB, PTGR3, RBM4B, ZNF182, ZNF329, GPRASP3, SLC35E2B, ZNF382, MSANTD2, ZSCAN26, ZNF835, ZNF691, ZNF808, EHMT2, HAUS3, ZNF563, UBN2, ZFP14, LIME1,
NPRL2, ZFP30, TRMT10B, COX19, ZNF517, PTCD2, TRIM52, ZNF234, MORN4, CCDC74B, ZNF862, CCHCR1, ZMYM3, VPS26B, JRK, RAD54B, C21orf58, ACVR2B, ZFTRAF1, ZNF605, LRRC37B, ZNF225, ZNF599, SOX12, ZNF212,
ZNF443, RANBP10, NYNRIN, ZNF235, ZKSCAN3, ZNF285, ZNF623, FBXO15, RAD52, LRSAM1, PPT2-EGFL8, SLC37A4, GALT, MARCHF9, TTC9C, ZNF585A, POGZ, S100PBP, TRIM68, CNTROB, ZNF785, ZNF74, TNFRSF25, C12orf76, HEMK2,
ZNF205, USP21, ING4, UQCC6, ZFP62, POLG2, ZNF283, ZNF2, KCTD6, CBFA2T2, ZNF571, ZBED8L, ZNF594, ZMYM1, LIN7B, ZBED8, HSD17B1, RARG, ZSCAN30, ZNF84, ZNF112, ZNF616, SALL2, CNNM3, TIGD5,
GDPD3, ZNF780A, MITD1, PIP4K2B, ZMYND10, CEP250, ZNF320, ZNF470, ZNF133, ZNF404, PCMTD2, CPOX, ZNF30, ZNF875, SH3BP5L, HDAC11, DNASE1, ZFP2, CYB561D1, ZNF737, CATSPERH, ZNF823, COPS7B, ZNF776, CFAP298,
ZNF175, OSGEPL1, ZNF211, ZFP82, C2orf68, SCAI, NAPSA, ZNF286A, ZNF671, NFRKB, ZNF585B, FAM182B, ZBED11, PEX6, BTBD2, ZNF260, ZNF816, ZNF253, ARHGAP19
